PI4KA (phosphatidylinositol 4-kinase alpha)
Homo sapiens, KEA3, STRING library

Content: functional partners from STRING

Associated proteins (1868):
A1BG-AS1, ABHD12B, ABHD4, ABHD5, ABL1, ABL2, ABT1, ABTB1, ACAP1, ACAP3, ACBD3, ACIN1, ACSBG1, ACTA1, ACTA2, ACTB, ACTBL2, ACTC1, ACTG1, ACTG2, ACTL10, ACTL6A, ACTL6B, ACTL7A, ACTL7B,
ACTL8, ACTL9, ACTR10, ACTR1A, ACTR1B, ACTR2, ACTR3, ACTR3B, ACTR3C, ACTR8, ACTRT1, ACTRT2, ACTRT3, ACVR1B, ACVR1C, ACVR2A, ACVR2B, ADAM10, ADCK1, ADCK5, ADCY3, ADH7, AGT, AGTR2, AIF1,
AIF1L, AIFM3, AIRE, AK6, AKIRIN2, AKT1, AKT1S1, AKT2, AKT3, ALDH18A1, ALDH3B1, AMHR2, ANGPTL3, ANK1, ANK2, ANK3, ANKAR, ANKDD1A, ANKDD1B, ANKEF1, ANKFY1, ANKHD1, ANKK1, ANKLE1, ANKRD1,
ANKRD10, ANKRD16, ANKRD17, ANKRD18A, ANKRD18B, ANKRD2, ANKRD20A1, ANKRD20A2P, ANKRD20A3P, ANKRD20A4P, ANKRD22, ANKRD23, ANKRD24, ANKRD27, ANKRD28, ANKRD29, ANKRD30A, ANKRD30B, ANKRD30BL, ANKRD36, ANKRD36B, ANKRD36C, ANKRD37, ANKRD39, ANKRD40,
ANKRD42, ANKRD44, ANKRD46, ANKRD50, ANKRD52, ANKRD53, ANKRD54, ANKRD55, ANKRD6, ANKRD60, ANKRD61, ANKRD62, ANKRD63, ANKRD65, ANKRD66, ANKRD7, ANKRD9, ANKS3, ANKS4B, ANKS6, ANXA2, AP1B1, AP1M1, AP1M2, AP2A1,
AP2A2, AP2B1, APAF1, APOB, APOC1, APOC3, APOE, APPBP2, ARAF, ARAP1, AREL1, ARF1, ARF3, ARF4, ARF5, ARF6, ARFGAP1, ARFGAP2, ARFGAP3, ARFGEF1, ARFGEF2, ARHGAP4, ARHGEF11, ARHGEF18, ARHGEF2,
ARHGEF28, ARHGEF3, ARL1, ARL10, ARL11, ARL13A, ARL13B, ARL14, ARL15, ARL16, ARL17A, ARL17B, ARL2, ARL3, ARL4A, ARL4C, ARL4D, ARL5A, ARL5B, ARL5C, ARL6, ARL8A, ARL8B, ARL9, ARPC1A,
ARPC1B, ARRDC2, ARVCF, ASAP1, ASB1, ASB10, ASB11, ASB12, ASB13, ASB14, ASB15, ASB16, ASB18, ASB2, ASB3, ASB4, ASB5, ASB6, ASB7, ASB8, ASB9, ASF1A, ASF1B, ASH1L, ASPM,
ASZ1, ATAD2B, ATCAY, ATG12, ATG13, ATG2A, ATG2B, ATG5, ATG9A, ATM, ATN1, ATP2A1, ATP2A2, ATP2A3, ATP6V0A1, ATP6V0A2, ATP6V0A4, ATP6V1A, ATP6V1B1, ATP6V1B2, ATP6V1F, ATP8A1, ATR, ATRX, ATXN2,
ATXN2L, ATXN7, ATXN7L1, ATXN7L3, AVPI1, BAG6, BARD1, BAZ1A, BAZ1B, BAZ2A, BAZ2B, BCCIP, BCKDK, BCL3, BECN1, BHMT, BIVM-ERCC5, BLM, BMPR2, BOLA2, BOLA2B, BPTF, BRAF, BRCC3, BRD2,
BRD3, BRD4, BRD8, BRDT, BRWD1, BRWD3, BTK, BTN3A3, C1GALT1C1, CABP1, CABP2, CABP4, CABP5, CABP7, CACNA1A, CACNA1B, CACNA1C, CACNA1D, CACNA1F, CACNA1S, CAD, CADPS, CALB1, CALB2, CALM1,
CALM2, CALM3, CALML3, CALML4, CALML5, CALML6, CALN1, CAPRIN2, CASK, CBLL1, CCAR1, CCAR2, CCDC144A, CCDC6, CCDC92, CCNA1, CCNA2, CCNB1, CCNB2, CCNB3, CCNE1, CCNE2, CCNF, CCNG1, CCNG2,
CCNI, CCNI2, CCNJL, CCNO, CCNP, CCT6A, CD4, CD7, CD81, CDC14A, CDC14B, CDC20, CDC20B, CDC25A, CDC25B, CDC25C, CDC42, CDC42BPA, CDC42BPB, CDC42BPG, CDC42EP1, CDC45, CDC6, CDC7, CDIPT,
CDK1, CDK14, CDK15, CDK16, CDK17, CDK18, CDK2, CDK3, CDK4, CDK6, CDKN2A, CDKN2B, CDKN2C, CDKN2D, CDKN3, CDS1, CDS2, CDSN, CECR2, CENPE, CERT1, CETN1, CETN2, CETN3, CFAP44,
CHCT1, CHD1, CHD1L, CHD3, CHD4, CHD5, CHD6, CHD7, CHD8, CHD9, CHEK1, CHEK2, CHKA, CHP1, CHP2, CHRNA1, CHRNA10, CHRNA2, CHRNA3, CHRNA4, CHRNA5, CHRNA6, CHRNA9, CHRNB1, CHRNB2,
CHRNB3, CHRNB4, CHRND, CHRNE, CHRNG, CHTF18, CHUK, CIB1, CIB2, CIB3, CIB4, CIT, CIZ1, CKAP5, CLDN1, CLDN5, CLHC1, CLINT1, CLIP4, CLTC, CLTCL1, CLVS1, CLVS2, CLXN, CNOT1,
COMT, COP1, COPA, COPS5, COPS6, CORO6, COXFA4, CPED1, CPLANE2, CPS1, CPSF1, CRACR2A, CREBBP, CRK, CRKL, CSK, CSNK1A1, CSNK1A1L, CSNK1G1, CSNK1G2, CSNK1G3, CSNK2A1, CSNK2A2, CT55, CTNNB1,
CUL1, CUX1, CUX2, CYFIP1, CYTH1, DAG1, DCAF10, DCAF5, DDX3X, DDX6, DDX60, DDX60L, DGAT1, DGAT2, DGCR2, DGCR6L, DGCR8, DGKA, DGKB, DGKD, DGKE, DGKG, DGKH, DGKK, DGKQ,
DGKZ, DHRS1, DHX58, DIAPH1, DIAPH2, DIAPH3, DIRAS1, DIRAS2, DIRAS3, DLX1, DLX3, DMAP1, DMC1, DMWD, DMXL1, DMXL2, DNA2, DNAH1, DNAH10, DNAH11, DNAH12, DNAH17, DNAH2, DNAH3, DNAH5,
DNAH6, DNAH7, DNAH8, DNAH9, DNAI4, DNAJC27, DNAJC6, DNHD1, DNM1, DNM1L, DNM2, DNM3, DNMBP, DOP1A, DOP1B, DRC11L, DRC8, DSC2, DST, DSTYK, DUSP1, DUSP10, DUSP12, DUSP13B, DUSP14,
DUSP15, DUSP16, DUSP18, DUSP19, DUSP2, DUSP21, DUSP22, DUSP23, DUSP26, DUSP28, DUSP29, DUSP3, DUSP4, DUSP5, DUSP6, DUSP7, DUSP8, DUSP9, DYNC1H1, DYNC2H1, E2F1, E2F2, E2F3, E2F4, E2F5,
E2F6, E2F7, E2F8, EFCAB11, EFCAB13, EFCAB3, EFCAB6, EFCAB7, EFCAB9, EFR3A, EFR3B, EHMT1, EHMT2, EIF2AK1, EIF2AK2, EIF2AK3, EIF2AK4, EIF3F, EIF3H, EIF4E, EIF4E1B, ELK4, EML1, EML2, EML3,
EML4, EML5, EML6, ENPP6, EP300, EP400, EP400P1, EPC1, EPC2, EPHB6, EPM2A, EPN1, EPS8L2, ERAS, ERCC4, ERCC5, ERCC6, ERCC6L, ERCC6L2, ERN1, ERN2, ESPL1, ESPN, ESPNL, ESS2,
ETF1, EVPL, EXO1, EXOC4, EXOC5, EXOC6, EXOC6B, EZH1, EZH2, FABP1, FANCM, FANK1, FARSB, FASN, FBH1, FBXO8, FEN1, FGGY, FIG4, FIGN, FIGNL1, FKBP10, FKBP11, FKBP14, FKBP15,
FKBP1A, FKBP1B, FKBP1C, FKBP2, FKBP3, FKBP4, FKBP5, FKBP6, FKBP7, FKBP8, FKBP9, FLNB, FMN1, FOXL1, FOXO4, FREM2, FYN, FYRD1, FZR1, G2E3, GAK, GAL3ST1, GAPVD1, GART, GAS2L1,
GAS7, GATD3, GBF1, GCN1, GEM, GEN1, GGH, GGT7, GINS2, GK, GK2, GK5, GLP2R, GLTP, GLTPD2, GLYATL3, GNAL, GNAS, GNAZ, GNB1L, GNE, GOLGA2, GOLPH3, GOLPH3L, GORASP1,
GP1BB, GPN2, GPS1, GPT, GPT2, GRAP, GRAP2, GRAPL, GRB2, GRID2IP, GRIK5, GRK3, GRM3, GSK3A, GSK3B, GSTO1, GSTO2, GTF3A, GUCA1A, GUCA1B, GUCA1C, GYS2, H2AB1, H2AB2, H2AB3,
H2AC1, H2AC11, H2AC12, H2AC13, H2AC14, H2AC15, H2AC16, H2AC17, H2AC18, H2AC20, H2AC21, H2AC25, H2AC4, H2AC6, H2AC7, H2AC8, H2AJ, H2AX, HACD3, HACE1, HARS1, HARS2, HDAC1, HDAC10, HDAC11,
HDAC2, HDAC3, HDAC4, HDAC5, HDAC6, HDAC7, HDAC8, HDAC9, HEATR5A, HEATR5B, HECTD3, HELB, HELLS, HELZ, HELZ2, HEMK2, HIP1R, HIPK3, HIPK4, HIRA, HLA-B, HLA-C, HLTF, HMGCL, HMSD,
HOGA1, HORMAD2, HPCA, HPCAL1, HPCAL4, HRAS, HSPA13, HSPBP1, HTR3A, HTR3B, HTR3C, HTR3D, HTR3E, HTT, HUNK, HUWE1, HYCC1, IDE, IFIH1, IFT122, IFT80, IGBP1, IGHMBP2, IKBKE, IL4,
ILKAP, IMPA1, IMPA2, INF2, ING1, ING2, ING3, ING4, ING5, INO80, INPP5A, INPP5B, INPP5D, INPP5E, INPP5F, INPP5J, INPP5K, INPPL1, INS, INVS, IP6K1, IP6K2, IP6K3, IPMK, IPO4,
IQCB1, IQSEC1, IQSEC2, IQSEC3, IRAK1, IRAK2, IRAK3, IRAK4, IRS1, IRS2, IRS4, ISG20, ISYNA1, ITGAV, ITGB3, ITK, ITPKA, ITPR1, ITSN1, ITSN2, IZUMO1R, JAK1, JAZF1, JPH1, JPH2,
JPH3, JUP, KANK1, KANK2, KANK3, KANK4, KAT2A, KAT2B, KAT5, KAT6A, KAT6B, KAT7, KAT8, KCNH3, KCNIP1, KCNIP2, KCNIP3, KCNIP4, KCTD11, KIF11, KIF12, KIF13A, KIF13B, KIF14, KIF15,
KIF16B, KIF17, KIF18A, KIF18B, KIF19, KIF1A, KIF1B, KIF1C, KIF20A, KIF20B, KIF21A, KIF21B, KIF22, KIF23, KIF24, KIF25, KIF26A, KIF26B, KIF27, KIF2A, KIF2B, KIF2C, KIF3A, KIF3B, KIF3C,
KIF4A, KIF4B, KIF5A, KIF5B, KIF5C, KIF6, KIF7, KIF9, KIFC1, KIFC2, KIFC3, KLHL22, KMT2A, KMT2B, KMT2C, KMT2D, KMT5A, KNL1, KRAS, KREMEN1, KREMEN2, KRT75, LCK, LCN10, LEKR1,
LIFR, LIG1, LIG3, LIG4, LIMK1, LIMK2, LINGO2, LONRF2, LORICRIN, LRRK1, LRRK2, LY6G6F, LYN, LZTR1, MACROH2A1, MACROH2A2, MAF1, MAGI3, MAP2K2, MAP2K5, MAP3K1, MAP3K10, MAP3K11, MAP3K14, MAP3K19,
MAP3K2, MAP3K20, MAP3K21, MAP3K3, MAP3K6, MAP3K7, MAP3K8, MAP3K9, MAP4, MAPK1, MAPK11, MAPK12, MAPK13, MAPK14, MAPK15, MAPK3, MAPK4, MAPK6, MAPK7, MAPK8IP1, MAPK8IP2, MAPKAP1, MARVELD1, MAST1, MATN2,
MATN4, MCM10, MCM2, MCM3, MCM3AP, MCM4, MCM5, MCM6, MCM7, MCM8, MCM9, MCMDC2, MEAF6, MED13, MED13L, MED15, MED20, MED7, MEIOB, MELK, MET, MFN2, MIB1, MIB2, MLKL,
MLLT1, MLLT3, MLST8, MLXIP, MLXIPL, MON2, MORN4, MOS, MOSPD1, MOSPD2, MOSPD3, MOV10, MOV10L1, MPHOSPH8, MPND, MPP2, MPPED1, MPPED2, MRAS, MRE11, MRGBP, MRPL38, MRPL40, MSH2, MSH3,
MSH4, MSH5, MSH6, MST1R, MTM1, MTMR1, MTMR14, MTMR2, MTMR3, MTMR4, MTMR6, MTMR7, MTMR8, MTOR, MTTP, MUS81, MUSK, MVD, MVK, MYC, MYH10, MYL1, MYL10, MYL11, MYL12A,
MYL12B, MYL2, MYL3, MYL4, MYL5, MYL6, MYL6B, MYL7, MYL9, MYO19, MYO1C, MYO1G, MYO5A, MYO5B, MYO5C, MYO9B, MYSM1, MYT1, NBN, NCALD, NCBP2, NCBP2L, NCOA5, NCOR1, NCOR2,
NCS1, NCSTN, NDUFAF4, NDUFAF8, NEFH, NEK4, NELFCD, NET1, NEURL4, NFKB1, NFKB2, NFKBIA, NFKBIB, NFKBID, NFKBIE, NFKBIZ, NIM1K, NIPA2, NMRK1, NMRK2, NOP53, NOVA1, NPR2, NPRL2, NPRL3,
NRAS, NRDC, NSD1, NSD2, NSD3, NSF, NSMAF, NSMCE2, NTRK1, NUDT12, NUP133, NWD1, NWD2, OCLN, OCM, OCM2, OCRL, OR10A3, OR10A6, OR10H4, OR2L13, OR2V1, OR4D10, OR4D11, OR52K1,
OR5P2, OR5P3, OR7A10, OR7A17, OR7A5, OR7E24, ORC1, ORC2, OSBP, OSBP2, OSBPL10, OSBPL11, OSBPL3, OSBPL5, OSBPL6, OSBPL7, OSBPL8, OSBPL9, P2RX6, PANK2, PARVB, PARVG, PASK, PBK, PBRM1,
PCNA, PCOLCE, PDCD6, PDCD6IP, PDE6A, PDIA4, PDIA6, PDIK1L, PDK1, PDK2, PDK3, PDK4, PDPK1, PDXP, PEBP1, PEBP4, PEF1, PEX6, PFDN4, PGP, PGS1, PHF11, PHF21A, PHF21B, PHF6,
PHF7, PHIP, PHLPP1, PHLPP2, PI4K2A, PI4K2B, PI4KB, PIAS1, PIAS4, PICALM, PIDD1, PIF1, PIK3C2A, PIK3C2B, PIK3C2G, PIK3C3, PIK3CA, PIK3CB, PIK3CG, PIK3R1, PIK3R2, PIK3R3, PIK3R4, PIK3R5, PIK3R6,
PIKFYVE, PIM1, PIM2, PIM3, PIP4K2A, PIP4K2B, PIP4K2C, PIP5K1A, PIP5K1B, PIP5K1C, PIP5KL1, PISD, PITPNA, PITPNB, PITPNC1, PITPNM1, PITPNM2, PITPNM3, PKDCC, PKMYT1, PKN1, PKN2, PKN3, PLA2G2F, PLA2G4A,
PLA2G6, PLCB1, PLCB2, PLCB3, PLCB4, PLCD1, PLCD3, PLCD4, PLCE1, PLCG1, PLCG2, PLCH1, PLCH2, PLCL1, PLCL2, PLCZ1, PLD1, PLD2, PLD6, PLEC, PLEK, PLEKHA1, PLEKHA3, PLEKHA8, PLIN2,
PLOD2, PMCH, PNPLA6, PNPLA7, POLA1, POLD1, POLE, POLE2, POLH, POLI, POLK, POLR2A, POLR3A, POLR3B, POMGNT2, POTEB2, POTEC, POTED, POTEE, POTEF, POTEG, POTEH, POTEI, POTEJ, POTEM,
PP2D1, PPIA, PPM1D, PPM1E, PPM1F, PPM1K, PPM1L, PPP1R11, PPP1R12C, PPP1R16B, PPP1R42, PPP2R1A, PPP3CA, PPP3CB, PPP3CC, PPP3R1, PPP3R2, PREX1, PRIM1, PRKAA1, PRKAA2, PRKAB1, PRKAB2, PRKACA, PRKACB,
PRKACG, PRKCD, PRKCE, PRKCH, PRKCI, PRKCQ, PRKCZ, PRKD1, PRKDC, PRKG1, PRKG2, PRKRIP1, PRKX, PRODH, PRPF3, PRPF8, PSD, PSD2, PSEN1, PSEN2, PSMD14, PSMD7, PSTPIP2, PTEN, PTK2B,
PTPDC1, PTPN23, PTPRQ, PTPRR, PVALB, RAB10, RAB11A, RAB11B, RAB11FIP3, RAB11FIP4, RAB12, RAB13, RAB14, RAB15, RAB17, RAB18, RAB1B, RAB25, RAB28, RAB29, RAB2A, RAB2B, RAB34, RAB39A, RAB39B,
RAB3IL1, RAB3IP, RAB40A, RAB40AL, RAB40B, RAB40C, RAB42, RAB43, RAB44, RAB4A, RAB4B, RAB5A, RAB5B, RAB6A, RAB6B, RAB7A, RAB7B, RAB8A, RAB8B, RABEPK, RABGEF1, RABL2A, RABL2B, RABL6, RAC1,
RAC2, RAC3, RACK1, RAD1, RAD17, RAD18, RAD21, RAD21L1, RAD50, RAD51, RAD51B, RAD51C, RAD51D, RAD52, RAD54B, RAD54L, RAD54L2, RADIL, RAET1E, RAF1, RAI1, RALA, RALB, RAP1A, RAP1B,
RAP2A, RAP2B, RAP2C, RAPGEF1, RASD1, RASD2, RASEF, RASGRF1, RASIP1, RASL10A, RASL10B, RASL11A, RASL11B, RASL12, RBSN, RCVRN, REC8, RECQL, RECQL4, RECQL5, REM1, REM2, RERE, RERG, RERGL,
REV1, REV3L, RFC2, RFC3, RFC4, RFC5, RFX2, RFX3, RFX4, RFX5, RFX6, RFX7, RFX8, RGS4, RHBDL3, RHEB, RHEBL1, RHOA, RHOB, RHOBTB1, RHOBTB2, RHOBTB3, RHOC, RHOD, RHOF,
RHOG, RHOH, RHOJ, RHOQ, RHOT1, RHOT2, RHOU, RHOV, RHPN1, RICTOR, RIGI, RIMS1, RIMS2, RIMS3, RIOK1, RIPK1, RIPK2, RIPK3, RIPK4, RIPOR1, RIT1, RIT2, RLBP1, RNASEL, RND1,
RND2, RND3, RNF41, ROCK1, ROCK2, RPA1, RPA2, RPA4, RPH3A, RPIA, RPS6KB1, RPS6KB2, RPS6KL1, RPTOR, RRAD, RRAGA, RRAGB, RRAGC, RRAGD, RRAS, RRAS2, RRM1, RRM2, RRM2B, RSPH14,
RTBDN, RTN4R, RTTN, RUBCN, RUFY1, RUVBL1, RUVBL2, RYK, RYR2, SAC3D1, SACM1L, SAMD1, SAR1A, SAR1B, SBF1, SBF2, SCARB1, SCARF1, SCARF2, SCGN, SCN5A, SEC13, SEC14L1, SEC14L2, SEC14L3,
SEC14L4, SEC14L5, SEC14L6, SEC16A, SEC31A, SEC31B, SEC61B, SEPTIN10, SEPTIN5, SERINC5, SERPINA1, SERPINA10, SERPINA4, SERPINB1, SERPINB13, SERPINB6, SERPINB7, SERPINC1, SERPIND1, SERPINE3, SERPINF1, SERPINF2, SETBP1, SETD1A, SETD1B,
SETD2, SETD7, SETDB1, SETDB2, SETMAR, SETX, SF3B5, SFI1, SFN, SGF29, SGK1, SGK2, SGK3, SH2B3, SH2D1A, SH2D1B, SH3BP1, SHANK1, SHANK2, SHPK, SHPRH, SIN3A, SIN3B, SIRT6, SIRT7,
SKIC8, SLC25A1, SLC25A14, SLC25A30, SLC25A35, SLC2A10, SLC2A12, SLC2A13, SLC2A4, SLC2A5, SLC2A6, SLC2A8, SLC35E4, SLC38A8, SLC6A2, SLC6A3, SLC7A4, SLF1, SMARCA1, SMARCA2, SMARCA4, SMARCA5, SMARCAL1, SMARCC1, SMC1B,
SMC4, SMG1, SMPD2, SMTNL1, SMYD1, SMYD2, SMYD3, SMYD4, SMYD5, SNAP29, SNCAIP, SNRNP200, SNRPG, SNTA1, SNTB1, SNTB2, SNX1, SNX10, SNX11, SNX12, SNX2, SNX3, SNX30, SNX4, SNX7,
SNX8, SOCS5, SOD2, SORCS1, SORCS2, SORCS3, SORL1, SORT1, SPAST, SPATA21, SPEF1, SPO11, SQLE, SRC, SRCAP, SRPRB, SRPX2, SSH1, SSH2, SSH3, SSRP1, STAMBP, STAMBPL1, STARD9, STK11,
STK24, STK25, STK26, STK32A, STK32B, STK32C, STK35, STK38, STK38L, STK40, STN1, STRADA, STXBP1, STXBP2, STXBP3, STYX, STYXL1, STYXL2, SULT1A1, SULT1A2, SULT1A3, SULT1A4, SULT1B1, SULT1C4, SUPT20H,
SUPT3H, SUV39H1, SUV39H2, SWAP70, SYDE2, SYK, SYNGR1, SYNJ1, SYNJ2, SYT1, TAB1, TADA1, TADA2A, TADA2B, TADA3, TAF1, TAF10, TAF12, TAF1L, TAF3, TAF5, TAF5L, TAF6, TAF6L, TAF7,
TAF7L, TAF9B, TANC1, TANC2, TANGO2, TBC1D20, TBC1D31, TBL1X, TBL1XR1, TBL2, TBP, TBPL1, TBPL2, TBX1, TCF20, TCIRG1, TELO2, TEN1-CDK3, TEP1, TERT, TESC, TESK1, TEX2, TGFBR2, TGOLN2,
THAP7, THOC2, THOC5, TIMELESS, TIPIN, TK1, TMEM121B, TMEM132B, TMEM132C, TMEM132D, TMEM158, TMEM191B, TNKS, TNKS2, TNNC1, TNNC2, TNNI3K, TNS1, TNS2, TNS3, TNS4, TOM1L2, TONSL, TOP2A, TOP2B,
TOP3B, TOPBP1, TP53BP1, TPR, TPTE, TPTE2, TRAPPC8, TRAPPC9, TRIB1, TRIB2, TRIB3, TRIM23, TRIM3, TRIM62, TRIP12, TRMT2A, TRMT2B, TRRAP, TSC2, TSEN54, TSG101, TSSK1B, TSSK2, TSSK3, TSSK4,
TSSK6, TTC7A, TTC7B, TTI1, TTK, TTPA, TTPAL, TUBGCP6, TUFM, TXLNA, TXNRD2, TYK2, UBE2V1, UBE2V2, UBE3C, UBQLN4, UBR1, UBR2, UBR4, UBR5, UBXN7, UCK1, UCK2, UCKL1, UFD1,
UGT1A1, UGT1A10, UGT1A3, UGT1A4, UGT1A5, UGT1A6, UGT1A7, UGT1A8, UGT1A9, UGT2A2, UGT2A3, UGT2B10, UGT2B11, UGT2B15, UGT2B17, UGT2B28, UGT2B4, UGT2B7, UGT3A1, UGT3A2, UGT8, ULK1, ULK2, ULK3, UNC13B,
UNK, UPF1, UPF2, UPF3A, UPF3B, USH1G, USP10, USP18, USP2, USP21, USP22, USP25, USP32, USP8, UTP14A, UTP4, UVRAG, VAC14, VAMP1, VAMP5, VAPA, VAPB, VAV3, VMO1, VPS11,
VPS16, VPS18, VPS52, VPS53, VPS54, VPS8, VRK1, VSNL1, VTN, WAS, WASF1, WASL, WDFY1, WDFY2, WDFY3, WDFY4, WDHD1, WDR17, WDR18, WDR20, WDR26, WDR33, WDR37, WDR38, WDR59,
WDR7, WDR72, WDR77, WDR81, WDSUB1, WDTC1, WIPF1, WIPF2, WIPF3, WNK4, WRN, WSCD1, WSCD2, XCR1, XPO1, XRCC3, XRCC6, XRN1, YEATS2, YEATS4, YWHAB, YWHAE, YWHAG, YWHAH, YWHAQ,
YWHAZ, ZACN, ZAP70, ZBED4, ZBTB22, ZC3H13, ZCCHC8, ZDHHC8, ZFAND4, ZGRF1, ZMAT5, ZMIZ1, ZMIZ2, ZMYND15, ZNF281, ZNF74, ZNFX1, ZRANB3
